# actin cytoskeleton reorganization (GO:0031532)

Organism: Caenorhabditis elegans
Source: WormEnrichr library GO Biological Process GeneRIF Predicted zscore
Set type: genes predicted for the term from their co-expression with genes already linked to it

Genes (200):
cip-2A, C01F1.6, pqn-87, clk-2, egl-27, Y39A1A.22, unc-34, crml-1, zoo-1, rde-12, slmp-1, vps-15, ttc-17, fzr-1, par-1, cnt-1, set-16, clh-5, inpp-4B, srgp-1, gei-17, tub-2, cpg-1, R10H10.7, Y71H2B.8,
pipp-4P, T24B8.7, Y51F10.3, maco-1, unc-60, unc-40, zyg-8, scc-2, glp-1, dip-2, phkb-1, rbm-26, gon-14, plx-1, rbc-1, Y56A3A.16, top-3B, pup-2, mrp-4, Y71F9B.6, unc-116, F22G12.4, scpr-1, hpo-11, bris-1,
let-711, rme-8, rml-1, atx-2, cept-2, cdh-1, denn-4, nte-1, C15H9.4, npp-12, F53C11.5, unc-11, gldi-2, gck-4, F26F2.7, M01B12.4, dab-1, lem-2, src-1, W04A8.6, zyg-9, tbc-13, mig-38, ttc-7, Y50D7A.8,
npp-14, sur-2, Y92H12A.5, ubxn-3, skn-1, R06F6.8, Y71G12B.13, F56C9.10, taf-6.2, lin-13, cpt-1, bath-40, toe-4, puf-5, acs-13, pis-1, rev-3, ced-3, mtm-10, par-4, lat-1, gap-3, ret-1, cnk-1, cbd-1,
B0353.1, trpp-9, cmtr-1, vps-50, dgk-4, hum-1, lin-36, scav-2, uba-1, tol-1, tftc-1, efr-3, ptr-2, ikke-1, ssl-1, par-3, ten-1, attf-3, rabx-5, mrck-1, sax-7, piki-1, rskn-1, nos-1, hum-2,
hmp-2, dock-11, pcf-11, tsct-2, magi-1, rbc-2, jac-1, dhhc-8, nmy-2, snf-6, dhhc-7, M106.2, sam-10, cand-1, eat-6, ptc-1, nprt-1, tsg-101, nhl-2, ZK688.5, cyld-1, sec-31, znf-236, pod-1, C10G11.6,
cogc-1, adm-2, fbxl-3, ima-2, max-2, Y75B8A.13, rin-1, lst-6, Y41D4B.4, tmem-131, phkg-1, csk-1, hpo-27, wve-1, spc-1, tbc-14, rga-9, tbcd-1, vab-1, chc-1, dagl-2, daf-2, magu-1, ilcr-2, gex-3,
sec-16A.1, hecd-1, bltp-2, Y48G1C.8, pad-1, Y59A8B.21, cam-1, Y55B1AR.2, let-765, hgap-2, M04F3.5, ama-1, npp-9, pqn-20, sel-2, tbc-9, B0511.12, unc-71, fnip-2, wago-1, vps-11, pifk-1A, Y53F4B.18, F33E11.3, reps-1
